# L-arginine transmembrane transport

Organism: Rattus norvegicus
Source: Gene Ontology annotations
Aspect: biological process
Evidence codes: IBA biological aspect of ancestor; IDA direct assay; IEA electronic annotation; IMP mutant phenotype; ISO sequence orthology; ISS sequence or structural similarity

The directed movement of L-arginine across a membrane.

Genes annotated directly (16):
- Cln3 (CLN3 lysosomal/endosomal transmembrane protein, battenin): involved in, ISO
- Slc11a1 (solute carrier family 11 member 1): acts upstream of or within, ISO
- Slc25a15 (solute carrier family 25 member 15): involved in, ISS; ISO
- Slc25a2 (solute carrier family 25 member 2): involved in, IEA; ISO
- Slc25a29 (solute carrier family 25 member 29): involved in, ISS; ISO
- Slc38a4 (solute carrier family 38, member 4): involved in, ISS; IEA; ISO
- Slc38a9 (solute carrier family 38, member 9): involved in, ISS; ISO
- Slc66a1 (solute carrier family 66 member 1): involved in, IBA; ISO
- Slc7a1 (solute carrier family 7 member 1): acts upstream of or within, ISO | involved in, IMP PMID:17234578; ISO
- Slc7a2 (solute carrier family 7 member 2): acts upstream of or within, ISO | involved in, IDA PMID:11329533; IDA PMID:16998217; IDA PMID:8626679; ISO
- Slc7a3 (solute carrier family 7 member 3): acts upstream of or within, ISO | involved in, IMP PMID:17234578; IDA PMID:9079705
- Slc7a3l1 (solute carrier family 7 member 3 like 1): involved in, IEA
- Slc7a6 (solute carrier family 7 member 6): involved in, IMP PMID:22401943; IMP PMID:26448619; ISO
- Slc7a7 (solute carrier family 7 member 7): acts upstream of or within, ISO | involved in, ISS; IEA; ISO
- Slc7a9 (solute carrier family 7 member 9): involved in, IEA
- Tmem44 (transmembrane protein 44): involved in, IBA

Further genes annotated to more specific terms (2):
Slc22a2, Slc47a1

Identifier: GO:1903826
Parent terms: is a L-alpha-amino acid transmembrane transport; is a basic amino acid transmembrane transport
Child terms with annotated genes: L-arginine import across plasma membrane (5)
